Gene list: GOBP_REGULATION_OF_CELL_CYCLE_PHASE_TRANSITION
Species: Homo sapiens
Database: MSigDB 2026.2.Hs, GO biological process
Description: regulation of cell cycle phase transition
Exact source: GO:1901987

Members (454):
ABRAXAS1, ACTB, ACTL6A, ACTL6B, ACVR1, ADAM17, ADAMTS1, AIF1, AKT1, AMBRA1, ANAPC11, ANAPC15, ANAPC4, ANAPC5, ANAPC7, ANKRD17, ANLN, APBB1, APBB2, APC, APPL1, APPL2, ARID1A, ARID1B, ARID2,
ATAD5, ATF2, ATF5, ATM, ATP2B4, ATR, ATRIP, AURKA, AURKB, AURKC, AVEN, BABAM1, BABAM2, BARD1, BCL7A, BCL7B, BCL7C, BIRC5, BLM, BRCA1, BRCA2, BRCC3, BRD4, BRD7, BRIP1,
BRSK1, BUB1, BUB1B, BUB3, CACNB4, CCAR2, CCL2, CCNB1, CCND1, CCND2, CCND3, CCNE1, CCNE2, CCNH, CCNQ, CDC14A, CDC14B, CDC14C, CDC16, CDC20, CDC23, CDC25A, CDC25B, CDC25C, CDC45,
CDC5L, CDC6, CDC7, CDC73, CDCA8, CDK1, CDK10, CDK2, CDK2AP2, CDK4, CDK5, CDK5RAP2, CDK5RAP3, CDK7, CDKN1A, CDKN1B, CDKN1C, CDKN2A, CDKN2B, CDKN2C, CDKN2D, CDT1, CENPE, CENPF, CEP63,
CHEK1, CHEK2, CHFR, CHMP4C, CLOCK, CLSPN, CPAP, CPSF3, CRLF3, CRY1, CUL1, CUL3, CUL4A, CUL4B, CYP1A1, DACT1, DBF4, DBF4B, DCUN1D3, DDB1, DDR2, DDRGK1, DDX3X, DGKZ, DLG1,
DLGAP5, DNA2, DONSON, DOT1L, DPF1, DPF2, DPF3, DTL, DTX3L, DUSP1, DYNC1H1, DYNC1I1, DYNC1I2, DYNC1LI1, DYNLL1, DYNLL2, DYNLRB1, DYNLRB2, DYNLT1, DYNLT3, DYRK3, E2F1, E2F7, EGFR, EIF2AK4,
EIF4G1, EME1, EME2, ERCC2, ERCC3, ERCC6, ESPL1, ETAA1, EZH2, FAM107A, FANCD2, FBXO31, FBXO4, FBXO5, FBXO6, FBXW7, FEM1B, FGF10, FHL1, FOXN3, FZR1, GEN1, GFI1B, GLI1, GNB1L,
GPNMB, GPR132, GPR15LG, GTPBP4, H2AX, HASPIN, HECW2, HEXIM2, HINFP, HORMAD1, HORMAD2, HUS1, HUS1B, ID2, IER3, IK, INCENP, ING4, INHBA, INIP, INO80, INTS3, INTS7, JADE1, KANK2,
KCNA5, KCNH5, KIF14, KLF11, KLF4, KLHL18, KLHL22, KMT2E, KNL1, KNTC1, LCMT1, LSM10, LSM11, LYN, MACROH2A1, MAD1L1, MAD2L1, MAD2L1BP, MAD2L2, MAP3K20, MAPK15, MARK3, MBLAC1, MBTPS1, MDC1,
MIIP, MIR10A, MIR133A1, MIR133B, MIR137, MIR15A, MIR15B, MIR16-1, MIR193A, MIR195, MIR19B1, MIR208A, MIR214, MIR221, MIR222, MIR26A1, MIR29A, MIR29B1, MIR29C, MIR30C2, MIR362, MIR372, MIR451A, MIR495, MIR503,
MIR515-1, MIR519D, MIR520A, MIR520H, MIR638, MIR873, MIR892B, MLF1, MN1, MNAT1, MOS, MRE11, MRNIP, MTBP, MUC1, MUS81, MYO16, NABP1, NABP2, NAE1, NANOGP8, NBN, NDC80, NEK1, NEK10,
NEK11, NEK6, NOP53, NPM1, NPM2, NSMCE2, NUF2, PABIR1, PAF1, PAGR1, PARP9, PAXIP1, PBRM1, PDIK1L, PHF10, PHOX2B, PIM1, PINX1, PKD1, PKD2, PKMYT1, PKP3, PLCB1, PLCG2, PLK1,
PLK3, PLK5, PPP1R10, PPP1R9B, PPP2CA, PRAP1, PRKDC, PRMT2, PRP4K, PRPF19, PSMA1, PSMA2, PSMA3, PSMA4, PSMA5, PSMA6, PSMA7, PSMB1, PSMB2, PSMB3, PSMB4, PSMB5, PSMB6, PSMB7, PSME1,
PSME2, PSME3, PTEN, PTENP1-AS, PTPN6, RAB11A, RAD1, RAD17, RAD21, RAD50, RAD51, RAD51B, RAD51C, RAD9A, RAD9B, RASSF1, RB1, RBBP8, RBL1, RBL2, RBX1, RCC2, RDX, RFC2, RFC3,
RFC4, RFC5, RFPL1, RFWD3, RGCC, RHNO1, RINT1, RIOK2, RPA2, RPA4, RPS27L, RPTOR, RRM1, RRM2, RRM2B, SACK1D, SASS6, SDE2, SETMAR, SIRT2, SIX3, SKA1, SKA3, SKP1, SLFN11,
SMARCA2, SMARCA4, SMARCB1, SMARCC1, SMARCC2, SMARCD1, SMARCD2, SMARCD3, SMARCE1, SOX2, SPC24, SPC25, SPDL1, STIL, STK35, STK38, STOX1, STXBP4, SUSD2, TAF1, TAOK1, TAOK2, TAOK3, TBX2, TCF3,
TCIM, TELO2, TERT, TEX14, TFAP4, TFDP1, TFDP3, TGFB1, TICRR, TIMELESS, TIPIN, TIPRL, TM4SF5, TMEM14B, TMSB4X, TOPBP1, TP53, TP53BP1, TP63, TPR, TRIAP1, TRIM39, TRIP13, TSNAX, TTI1,
TTI2, TTK, UBD, UBE2C, UBE2E2, UFL1, UIMC1, USP17L2, USP28, USP44, USP50, VPS4A, VPS4B, WAC, WDR76, WEE1, XPC, XRCC3, ZC3H12D, ZFP36L1, ZFP36L2, ZFYVE19, ZNF16, ZNF207, ZNF655,
ZNF830, ZW10, ZWILCH, ZWINT
